# superoxide dismutase copper chaperone activity

Organism: Saccharomyces cerevisiae S288C
Source: Gene Ontology annotations
Aspect: molecular function
Evidence codes: IBA biological aspect of ancestor; IDA direct assay; IGI genetic interaction; IMP mutant phenotype

A copper chaperone activity that specifically delivers copper to the Cu-Zn superoxide dismutase, to activate superoxide dismutase activity.

Genes annotated directly (1):
- CCS1 (copper chaperone CCS1): enables, IGI with SOD1 PMID:9295278; IMP PMID:9295278; IBA

Complexes and other annotated entities (2):
- Superoxide dismutase 1 copper chaperone: enables, IDA PMID:9295278
- SOD1-CCS1 superoxide dismutase heterodimer: enables, IDA PMID:9295278

Identifier: GO:0016532
Synonyms: superoxide dismutase copper carrier activity
Parent terms: is a copper chaperone activity
